Organism: Homo sapiens
Source: DSigDB
Evidence: Therapeutic Target Database

Inhibitor (6):
ADRA1A, ADRA1B, ADRA1D, ADRA2A, ADRA2B, ADRA2C

Compound: 2-Methoxyidazoxan
